Phenotype: chemical compound excretion: increased (farnesol | geraniol)
Species: Saccharomyces cerevisiae S288C
Database: Saccharomyces Genome Database phenotype annotations
Parent terms: is a chemical compound excretion: increased

Genes whose perturbation gives this phenotype (1):
- ERG20 (bifunctional (2E,6E)-farnesyl diphosphate synthase/dimethylallyltranstransferase): unspecified, classical genetics PMID:2245473
